GO term: growth factor binding
Species: Sus scrofa
Database: Gene Ontology annotations
Description: Binding to a growth factor, proteins or polypeptides that stimulate a cell or organism to grow or proliferate.
Identifier: GO:0019838
Parent terms: is a protein binding
Child terms with annotated genes: insulin-like growth factor binding (12); fibroblast growth factor binding (16); interleukin-1 binding (5); interleukin-11 binding (4); interleukin-2 binding (3); interleukin-6 binding (2); interleukin-9 binding (1); hepatocyte growth factor binding (1); vascular endothelial growth factor binding (4); neuregulin binding (3); neurotrophin binding (8); platelet-derived growth factor binding (7); epidermal growth factor binding (2); transforming growth factor beta binding (15)
Aspect: molecular function
Evidence codes: IBA biological aspect of ancestor; IEA electronic annotation

Genes annotated directly (6):
- ACVR1B (activin A receptor type 1B): contributes to, IEA
- FLT1 (fms related receptor tyrosine kinase 1): enables, IBA; IEA
- GHRHR (growth hormone releasing hormone receptor): enables, IBA; IEA
- TGFBR1 (transforming growth factor beta receptor 1): contributes to, IEA
- ERBB2 (erb-b2 receptor tyrosine kinase 2): contributes to, IEA
- KDR (kinase insert domain receptor): enables, IEA; IBA

Genes annotated directly: enables, IEA (12):
- A2M (alpha-2-macroglobulin)
- ACVR1C (activin A receptor type 1C)
- ACVR2A (activin A receptor type 2A)
- EPHA2 (EPH receptor A2)
- EPHA7 (EPH receptor A7)
- EPHA8 (EPH receptor A8)
- ERBB3 (erb-b2 receptor tyrosine kinase 3)
- IL6ST (interleukin 6 cytokine family signal transducer)
- LIFR (LIF receptor subunit alpha)
- NKD2 (NKD inhibitor of WNT signaling pathway 2)
- NRP1 (neuropilin 1)
- OSMR (oncostatin M receptor)

Genes annotated directly: enables, IBA (6):
- FLT3 (fms related receptor tyrosine kinase 3)
- FGFBP3 (fibroblast growth factor binding protein 3)
- CSF1R (colony stimulating factor 1 receptor)
- FGFBP1 (fibroblast growth factor binding protein 1)
- KIT (KIT proto-oncogene, receptor tyrosine kinase)
- FLT4 (fms related receptor tyrosine kinase 4)

Further genes annotated to more specific terms (67):
- PCSK6 (proprotein convertase subtilisin/kexin type 6)
- IL2RG (interleukin 2 receptor subunit gamma)
- CNTFR (ciliary neurotrophic factor receptor)
- IGFBP2 (insulin like growth factor binding protein 2)
- FGFR3 (fibroblast growth factor receptor 3)
- IGFBP3 (insulin like growth factor binding protein 3)
- API5 (apoptosis inhibitor 5)
- ITGB3 (integrin subunit beta 3)
- TGFBR3 (transforming growth factor beta receptor 3)
- WFIKKN2 (WAP, follistatin/kazal, immunoglobulin, kunitz and netrin domain containing 2)
- A0A286ZJU7
- FURIN (furin, paired basic amino acid cleaving enzyme)
- SRPX2 (sushi repeat containing protein X-linked 2)
- IGFBPL1 (insulin like growth factor binding protein like 1)
- PDGFB (platelet derived growth factor subunit B)
- IL1RN (interleukin 1 receptor antagonist)
- FIBP (FGF1 intracellular binding protein)
- TGFBR3L (transforming growth factor beta receptor 3 like)
- GPC1 (glypican 1)
- EGFR (epidermal growth factor receptor)
- TSKU (tsukushi, small leucine rich proteoglycan)
- FGFR4 (fibroblast growth factor receptor 4)
- FSTL4 (follistatin like 4)
- NTRK3 (neurotrophic receptor tyrosine kinase 3)
- IGF2R (insulin like growth factor 2 receptor)
- LRRC32 (leucine rich repeat containing 32)
- ENG (endoglin)
- ITGAV (integrin subunit alpha V)
- TGFBR2 (transforming growth factor beta receptor 2)
- WFIKKN1 (WAP, follistatin/kazal, immunoglobulin, kunitz and netrin domain containing 1)
- VASN (vasorin)
- HYAL2 (hyaluronidase 2)
- NGFR (nerve growth factor receptor)
- A0A4X1T5V1
- TRIM16 (tripartite motif containing 16)
- KL (klotho)
- IL2RB (interleukin 2 receptor subunit beta)
- IGFBP7 (insulin like growth factor binding protein 7)
- HAX1 (HCLS1 associated protein X-1)
- THBS1 (thrombospondin 1)
- FGFR1 (fibroblast growth factor receptor 1)
- IL11RA (interleukin 11 receptor subunit alpha)
- TGFB3 (transforming growth factor beta 3)
- IGFBP1 (insulin like growth factor binding protein 1)
- PDGFRB (platelet derived growth factor receptor beta)
- LTBP4 (latent transforming growth factor beta binding protein 4)
- NRROS (negative regulator of reactive oxygen species)
- IGFBP5 (insulin like growth factor binding protein 5)
- COL1A1 (collagen type I alpha 1 chain)
- PDGFRA (platelet derived growth factor receptor alpha)
- SHC1 (SHC adaptor protein 1)
- COL6A1 (collagen type VI alpha 1 chain)
- IL1R2 (interleukin 1 receptor type 2)
- COL5A1 (collagen type V alpha 1 chain)
- FGFR2 (fibroblast growth factor receptor 2)
- NTRK1 (neurotrophic receptor tyrosine kinase 1)
- LTBP1 (latent transforming growth factor beta binding protein 1)
- IL6R (interleukin 6 receptor)
- IL9R (interleukin 9 receptor)
- GLG1 (golgi glycoprotein 1)
- NTRK2 (neurotrophic receptor tyrosine kinase 2)
- IGFBP4 (insulin like growth factor binding protein 4)
- KLB (klotho beta)
- IGFBP6 (insulin like growth factor binding protein 6)
- KAZALD1 (Kazal type serine peptidase inhibitor domain 1)
- IL2RA (interleukin 2 receptor subunit alpha)
- COL4A1 (collagen type IV alpha 1 chain)
